Relations of Homo sapiens HYCC1 in MSigDB transcription factor motif sets, through Pathway Commons

HYCC1 has its expression controlled by ALX1; MAF; MAZ; MYB; MYOD1; SMAD4; TCF3; TRAF4; ZEB1; ZIC1.